# Fibrous Dysplasia

Organism: Homo sapiens
Source: Harmonizome dataset DisGeNET Gene-Disease Associations
Set type: disease
Association: gene-disease associations curated from genetic association studies
Measurement: genetic association by data aggregation from genome-wide association and other genetic association studies

A bone remodeling disease that results_in the destruction of normal bone and replacing it with fibrous bone tissue. (Human Disease Ontology, DOID_0080031)

Genes (50):
ACKR3 ADAMTS2 ADRA1A ADRA2B APRT AR B3GAT1 BGLAP BMP2 BRS3 CAMP CDK4 CFD CFP COASY COL1A1 CREB1 CTNNB1 CXCR6 DLEU7 EDNRA FGF23 FOLH1 FURIN GH1
GHR GNAS GPR42 HDAC8 IGF1 IGFBP3 IL6 LPAR2 MAS1 MDM2 MFAP1 MT-CO2 NF1 POSTN PRKAR1A PTGS2 PTH RUNX2 S100A1 S100B SH3BP2 SMAD6 SMUG1 SSTR4 TNFSF11

Link: https://www.disgenet.org/browser/0/1/0/C0259779
